# leiomyomas

Organism: Homo sapiens
Source: Harmonizome dataset GeneRIF Biological Term Annotations
Set type: biological term
Association: gene-biological term associations from literature-supported statements describing functions of genes
Measurement: association by literature curation

A benign tumor derived from smooth muscle tissue, also known as a fibroid tumor. They rarely occur outside of the UTERUS and the GASTROINTESTINAL TRACT but can occur in the SKIN and SUBCUTANEOUS TISSUE, probably arising from the smooth muscle of small blood vessels in these tissues.. A benign smooth muscle neoplasm arising from the body of the uterus. It is characterized by the presence of spindle cells with cigar-shaped nuclei, interlacing fascicles, and a whorled pattern.|An uncommon benign neoplasm arising from the bone. It is characterized by the presence of spindle-shaped or stellate chondrocytes, a lobulated growth pattern, myxoid stroma formation, and sometimes multinucleated giant cells. It has been associated with chromosomal rearrangement of 6q13 and 6q25 bands. The most common clinical symptom is mild, localized pain. (Experimental Factor Ontology, EFO_0000731)

Genes (77):
GRB2, MT-CYB, HMGA1, GLI1, NTS, ERBB2, EGFR, CYP1B1, ESR1, MKI67, ETS1, S100A4, BCL2, PTTG1, FGFR3, VEGFA, CUX1, TP53, PDCD4, EPAS1, ARNT, FGFR1, CCND2, CYP17A1, FBLN5,
COMT, BMP1, ERBB3, TGFB1, MED12, FERMT2, FGF2, TNF, ANGPT1, CCND1, MIR200C, PAEP, KRAS, ITGAV, TIMP2, CYP19A1, ABI2, ANGPT4, MMP2, TAC3, ZEB2, BAK1, BAX, ACP1, PGR,
FBLN1, CAV1, MIR21, TIE1, HMGA2, GSK3A, TEK, MMP9, HIF1A, FH, IGF1R, AHR, SRF, CYP1A1, RXRA, TXN, CGB3, PCNA, AR, ESR2, CDKN2A, CCN2, CDKN1A, ANGPT2, ZEB1,
SHH, TACR3
